ZNF382 (zinc finger protein 382)
Homo sapiens, ChEA3 tissue library, cervix

Content: genes co-expressed with the factor in samples of this tissue

Co-expressed genes (300):
MCF2L2, NMNAT1, DISP2, ZNF850, ZNF844, C3orf62, WDR31, RP11-307A17.2, RPS6KA5, ZNF793, RASGRP3, ZNF26, REXO1L1P, TSPAN10, HLA-DQA1, ZNF788P, ZNF665, USP8, C2orf81, TTC7B, PGM5P2, ZNF490, SLC35E3, PCBD2, DAPK2,
GLB1L3, USHBP1, SPN, LRRC57, SCAND2P, ZNF347, SAG, CATSPERG, HAMP, RRN3P1, RRN3P3, EFCAB12, KIF6, METTL21A, NPFFR1, CYP20A1, TNFRSF9, CDKAL1, ZNF527, ZNF430, USP4, NAIP, ZKSCAN3, CAPS, INO80C,
TRIM13, ITIH5, CFAP92, ZNF506, NT5DC3, CEP43, SPATA6L, FAM221A, CFAP221, ADAMTSL3, MYO9A, TRMT9B, ZNF554, OR7D2, ZNF774, ZNF660, BAZ2B, TRIM73, NANOG, F2RL3, DRAXIN, RILPL2, CYB5R4, PLEKHA3, FGD4,
ITK, ZNF713, MANSC1, ZNF568, DDX25, AP4S1, REL, SPATA17, ZNF674, SPIB, ZFP14, SLC30A4, CYB5A, SIGLEC10, CORIN, SCYL3, XPNPEP3, STOML1, SLC7A7, FBXO48, BBIP1, CYP4F8, CRYZL1, TTYH1, BTBD19,
ENTPD1, ZNF557, ARHGAP15, ZNG1E, P2RX4, ALG11, HELB, CCL22, DNAAF1, APOBEC3D, ZNF169, EYA3, KLRD1, LCMT2, UNC13C, KIR3DX1, KLHL6, ACBD7, HOOK3, FRRS1L, LILRA6, ALDH2, GTF2IRD2, LAIR1, HYPK,
LIN28A, C3orf70, A1BG, CYP3A5, LIPG, TSLIG3C, MRPS17P1, DNMT3A, NCMAP, CTC-281F24.3, ZBTB8B, DNAL1, CTD-2245F17.3, SH2D3A, EFCAB11, SCAPER, MED28, TOGARAM2, FBXO27, SLC16A10, ZNF283, SLC24A4, ETFBKMT, SLC11A1, RP11-586D19.1,
IZUMO2, ZC3H12D, ZNF708, RP11-1348G14.1, NSRP1, RNFT2, CCDC90B, IGSF6, PXMP4, CCDC30, SNX22, TSLIG1, ZNF620, CATIP, ASPA, TPH1, GPR155, DACT3, ZNF431, KCNJ3, ST8SIA4, PTPRE, KCNK6, CFLAR, TSSC2,
HSD17B2, ATAD3C, JMJD1C, MYO15A, RP11-44F14.1, SPINK9, SLC9A4, ZBTB8A, BMPR1B, SLC51A, SBSPON, IKZF3, NDUFV3, USP15, CCNB3P1, GEMIN6, PKD1L2, RP11-346I3.2, TMEM213, P2RX7, LRRC69, ZNF90, ZNF273, TMEM192, FRMPD1,
TMEM130, TET2, MR1, HYKK, FCER1G, WTIP, ITGAX, RSRC2, MOBP, AC010287.1, LAT2, ANKRD12, LLPH, ADCY2, SCLY, KCNJ15, CTD-2521M24.4, ZNF814, ASB18, RPS6KA6, GOSR1, ZPR1, CNOT2, MYCBPAP, HIF3A,
AC016712.1, CCR4, HINFP, ZNF493, TMEM68, ZNG1B, RPP14, ANKRD44, GPR82, CA5B, RGPD5, DNTTIP2, MAP3K13, LY9, RIT1, LILRA2, CTC-479C5.12, ZNF385C, CD28, RSKR, YWHAQP5, EVI2A, SLC1A6, KLF8, KCNJ2,
PAG1, ZNF429, OPRD1, ZNF268, PEAK3, VTI1A, ELOC, PSMD9, NOS1, PLEKHD1, ZNF766, AGO3, TRAPPC2, C9orf72, PLIN5, PDGFA, TMEM116, AP5S1, RP11-386I23.1, LILRA5, RP11-745O10.4, ZNF426, RBM22P2, CGAS, RASGRP1,
PIK3C3, FCAR, LCP1, CSF2RA, ATG10, SPP1, CCDC81, TSPAN31, EYA1, MAN1C1, AC090498.1, TLR2, CMB9-22P13.1, TBC1D7, TNFSF13B, NOL9, PPP5D1P, ZNF383, FAM204A, ZNF843, FCRL2, GIPR, GPN2, FAM193A, RHBG
